Organism: Gallus gallus
Source: Gene Ontology annotations
Aspect: biological process
Evidence codes: IBA biological aspect of ancestor; IEA electronic annotation

Genes annotated directly (1):
- BICDL1 (BICD family like cargo adaptor 1): involved in, IBA; IEA

GO term: Golgi to secretory granule transport
The directed movement of proteins from the Golgi to a secretory granule. The secretory granule is a membrane-bounded particle, usually protein, formed in the granular endoplasmic reticulum and the Golgi complex.
Identifier: GO:0055107
Parent terms: is a intracellular transport
